Organism: Mus musculus
Source: Alliance of Genome Resources curated wild-type expression
Aspect: anatomical structure

Genes expressed here (163):
- 2310065F04Rik: (TS28, RT-PCR) PMID:32960481
- Acadl: (TS28, RT-PCR) PMID:27166947
- Acadm: (TS28, RT-PCR) PMID:27166947
- Acsl1: (TS28, RT-PCR) PMID:27166947
- Ankrd1: (TS24, immunohistochemistry) PMID:29168801; (TS23, immunohistochemistry) PMID:29168801
- Ankrd2: (TS23, immunohistochemistry) PMID:29168801; (TS28, northern) PMID:10873377; 2 more
- Arglu1: (TS28, RT-PCR) PMID:30698747
- Ascl2: (TS28, western) PMID:27993983; (TS27, immunohistochemistry) PMID:27993983; 1 more
- Ash1l: (TS28, RT-PCR) PMID:30487570; (TS28, immunohistochemistry) PMID:30487570
- Atp2a1: (TS28, RT-PCR) PMID:32086392; (TS28, RT-PCR) PMID:25640239
- Atp5f1b: (TS28, western) PMID:27166947
- Bc1: (TS28, northern) PMID:8904788
- Cacnb1: (TS24, western) PMID:40801641; (TS27, RT-PCR) PMID:40801641; 4 more
- Ccnc: (TS28, RT-PCR) PMID:38690566
- Ccng2: (TS28, RT-PCR) PMID:20013826
- Cdk8: (TS28, RT-PCR) PMID:38690566; (TS28, western) PMID:38690566
- Cdkn1a: (TS28, RT-PCR) PMID:20013826
- Cdkn1b: (TS28, RT-PCR) PMID:20013826
- Cdkn1c: (TS28, RT-PCR) PMID:20013826
- Cdon: (TS28, RT-PCR) PMID:30487570
- Chrna1 (cholinergic receptor nicotinic alpha 1 subunit): (TS28, northern) PMID:8904788
- Ckmt2: (TS28, RT-PCR) PMID:27166947
- Cox4i1: (TS28, RT-PCR) PMID:22351927
- Cox4i2: (TS28, RT-PCR) PMID:22351927
- Cox5a (cytochrome c oxidase subunit 5A): (TS28, RT-PCR) PMID:22351927
- Cs: (TS28, RT-PCR) PMID:27166947
- Cycs (cytochrome c, somatic): (TS28, RT-PCR) PMID:27166947
- Des: (TS28, RT-PCR) PMID:25179606
- Dll1 (delta like canonical Notch ligand 1): (TS26, RT-PCR) PMID:25220152; (TS28, RT-PCR) PMID:25220152
- Dmd (dystrophin, muscular dystrophy): (TS28, immunohistochemistry) PMID:19914205; (TS28, immunohistochemistry) PMID:26160855; 5 more
- Emilin3: (TS28, immunohistochemistry) PMID:22334695
- Esrra: (TS28, RT-PCR) PMID:27166947
- Fgf18: (TS28, immunohistochemistry) PMID:29323161
- Fis1: (TS28, RT-PCR) PMID:27166947
- Foxk1: (TS28, RT-PCR) PMID:20013826
- Foxo4: (TS28, RT-PCR) PMID:20013826
- Gadd45a: (TS28, RT-PCR) PMID:20013826
- Gnl3: (TS28, immunohistochemistry) PMID:19914205; (TS26, immunohistochemistry) PMID:19914205
- Golga2: (TS28, immunohistochemistry) PMID:25208654
- Hacd1: (TS28, RT-PCR) PMID:26160855
- Hacd2: (TS28, RT-PCR) PMID:26160855
- Hacd3: (TS28, RT-PCR) PMID:26160855
- Hadhb: (TS28, RT-PCR) PMID:27166947
- Itga7: (TS28, immunohistochemistry) PMID:19914205
- Klhl41: (TS28, RT-PCR) PMID:28826497
- Krt18: (TS28, RT-PCR) PMID:25179606
- Krt19: (TS28, RT-PCR) PMID:25179606
- Krt8: (TS28, RT-PCR) PMID:25179606
- Ldb3 (LIM domain binding 3): (TS28, RT-PCR) PMID:32086392
- Lemd2: (TS28, western) PMID:25790465
- Med1: (TS28, western) PMID:38690566
- Med10: (TS28, RT-PCR) PMID:38690566
- Med12: (TS28, RT-PCR) PMID:38690566; (TS28, western) PMID:38690566
- Med13: (TS28, RT-PCR) PMID:38690566
- Med15: (TS28, RT-PCR) PMID:38690566
- Med16: (TS28, RT-PCR) PMID:38690566
- Med21 (mediator complex subunit 21): (TS28, RT-PCR) PMID:38690566
- Med22: (TS28, RT-PCR) PMID:38690566
- Med23: (TS28, RT-PCR) PMID:38690566; (TS28, western) PMID:38690566
- Med24: (TS28, RT-PCR) PMID:38690566; (TS28, western) PMID:38690566
- Med26: (TS28, western) PMID:38690566; (TS28, RT-PCR) PMID:38690566
- Med27: (TS28, RT-PCR) PMID:38690566
- Med28: (TS28, RT-PCR) PMID:38690566
- Med29: (TS28, RT-PCR) PMID:38690566
- Med30: (TS28, RT-PCR) PMID:38690566
- Med31: (TS28, RT-PCR) PMID:38690566
- Med4: (TS28, RT-PCR) PMID:38690566
- Med6: (TS28, western) PMID:38690566; (TS28, RT-PCR) PMID:38690566
- Med7: (TS28, RT-PCR) PMID:38690566
- Med8: (TS28, western) PMID:38690566
- Mef2c: (TS28, RT-PCR) PMID:20013826
- Mettl21c: (TS28, western) PMID:29719249
- Mfn1: (TS28, RT-PCR) PMID:27166947
- Mfn2: (TS28, RT-PCR) PMID:27166947
- Mipep: (TS28, RT-PCR) PMID:27166947
- Mir1a-1: (TS28, RT-PCR) PMID:25530839
- Mir206: (TS28, RT-PCR) PMID:25530839
- Mir30a: (TS28, RT-PCR) PMID:25689854
- Mir30b (microRNA 30b): (TS28, RT-PCR) PMID:25689854
- Mir30c-1: (TS28, RT-PCR) PMID:25689854
- Mir30c-2: (TS28, RT-PCR) PMID:25689854
- Mir486: (TS28, northern) PMID:20142475
- Mir499: (TS28, northern) PMID:20154144
- Mrln: (TS28, RT-PCR) PMID:25640239
- Mrps16: (TS28, RT-PCR) PMID:27166947
- Mstn: (TS28, RT-PCR) PMID:31960486; (TS28, northern) PMID:9139826
- mt-Co1: (TS28, RT-PCR) PMID:27166947
- mt-Nd2: (TS28, RT-PCR) PMID:27166947
- Musk: (TS28, immunohistochemistry) PMID:17576800
- Myf5: (TS28, RT-PCR) PMID:20013826
- Myf6: (TS28, RT-PCR) PMID:20013826
- Myh1 (myosin, heavy polypeptide 1, skeletal muscle, adult): (TS23, immunohistochemistry) PMID:17584907; (TS23, immunohistochemistry) PMID:29168801; 4 more
- Myh2: (TS28, RT-PCR) PMID:19922871; (TS28, RT-PCR) PMID:38690566; 4 more
- Myh3: (TS28, RT-PCR) PMID:38690566; (TS28, immunohistochemistry) PMID:27166947
- Myh4: (TS23, immunohistochemistry) PMID:29168801; (TS28, RT-PCR) PMID:19922871; 3 more
- Myh6 (myosin, heavy polypeptide 6, cardiac muscle, alpha): (TS28, RT-PCR) PMID:27166947
- Myh7: (TS23, immunohistochemistry) PMID:17584907; (TS26, immunohistochemistry) PMID:17584907; 4 more
- Myh7b: (TS28, RT-PCR) PMID:19948655; (TS28, RT-PCR) PMID:20154144; 1 more
- Myh8: (TS28, RT-PCR) PMID:38690566
- Myl4: (TS28, RT-PCR) PMID:27166947
- Mylk3: (TS28, RT-PCR) PMID:27166947
- Mymk: (TS28, RT-PCR) PMID:38690566
- Myod1: (TS28, RT-PCR) PMID:20013826; (TS28, RT-PCR) PMID:38690566; 2 more
- Myog: (TS28, western) PMID:22174917; (TS28, RT-PCR) PMID:20013826; 1 more
- Myom1: (TS28, RT-PCR) PMID:18177667
- Myom2: (TS28, RT-PCR) PMID:18177667
- Myom3: (TS28, RT-PCR) PMID:18177667; (TS28, western) PMID:18177667
- Nefh: (TS28, immunohistochemistry) PMID:32086392
- Nes: (TS28, RT-PCR) PMID:25179606
- Nr3c1: (TS28, RT-PCR) PMID:30698747
- P2ry6: (TS28, RT-PCR) PMID:21413988; (TS28, western) PMID:21413988
- Panx1: (TS28, immunohistochemistry) PMID:29744875; (TS28, western) PMID:29744875; 1 more
- Panx3: (TS28, western) PMID:29744875; (TS28, RT-PCR) PMID:29744875; 1 more
- Pax7: (TS28, RT-PCR) PMID:26160855; (TS28, immunohistochemistry) PMID:19914205; 3 more
- Pdzrn3: (TS28, immunohistochemistry) PMID:17576800
- Pitx2: (TS28, knock-in reporter) PMID:17166778
- Plpp7: (TS28, RT-PCR) PMID:33514739
- Ppara: (TS28, RT-PCR) PMID:27166947
- Ppargc1a (peroxisome proliferative activated receptor, gamma, coactivator 1 alpha): (TS28, RT-PCR) PMID:27166947
- Ppargc1b: (TS28, RT-PCR) PMID:27166947
- Prkaca: (TS28, immunohistochemistry) PMID:8794865; (TS28, RNA in situ) PMID:8794865; 1 more
- Prkar1a: (TS24, immunohistochemistry) PMID:8794865; (TS28, immunohistochemistry) PMID:8794865; 1 more
- Prkar2a (protein kinase, cAMP dependent regulatory, type II alpha): (TS28, RNA in situ) PMID:8794865
- Rb1: (TS28, RT-PCR) PMID:20013826
- Rbpms: (TS28, RT-PCR) PMID:40602408
- Rbpms2: (TS28, RT-PCR) PMID:40602408
- Rock1 (Rho-associated coiled-coil containing protein kinase 1): (TS28, RT-PCR) PMID:17606625
- Rock2: (TS28, RT-PCR) PMID:17606625
- Ryr1: (TS28, western) PMID:9384575
- Ryr3: (TS28, western) PMID:9384575
- Sirt5: (TS28, RT-PCR) PMID:27166947
- Slk: (TS28, western) PMID:28153048; (TS28, immunohistochemistry) PMID:28153048
- Sox6: (TS28, RT-PCR) PMID:19922871
- Stac3: (TS28, RT-PCR) PMID:23626854
- Sun2: (TS28, RT-PCR) PMID:19509342
- Sync: (TS28, RT-PCR) PMID:25179606
- Syne1: (TS28, immunohistochemistry) PMID:19509342
- Synm: (TS28, RT-PCR) PMID:25179606; (TS28, western) PMID:25179606
- Tfam: (TS28, RT-PCR) PMID:27166947
- Tfb1m: (TS28, RT-PCR) PMID:27166947
- Tfb2m: (TS28, RT-PCR) PMID:27166947
- Tmod1 (tropomodulin 1): (TS28, western) PMID:20368620
- Tmod3: (TS28, western) PMID:20368620
- Tmod4: (TS28, western) PMID:20368620
- Tnnc1: (TS28, RT-PCR) PMID:27166947
- Tnni1: (TS28, RT-PCR) PMID:19922871
- Tnni2: (TS28, RT-PCR) PMID:19922871
- Tnni3: (TS28, RT-PCR) PMID:27166947
- Tnnt2: (TS28, RT-PCR) PMID:27166947
- Tnnt3: (TS28, RT-PCR) PMID:19922871
- Ube4b: (TS28, western) PMID:22174917
- Ucp2: (TS28, RT-PCR) PMID:27166947
- Ucp3: (TS28, RT-PCR) PMID:27166947
- Ulk1: (TS28, RT-PCR) PMID:27166947
- Vcl: (TS28, western) PMID:22174917
- Vim: (TS28, RT-PCR) PMID:25179606
- Vma21 (VMA21 vacuolar H+-ATPase homolog (S. cerevisiae)): (TS28, RT-PCR) PMID:37756622; (TS28, western) PMID:37756622
- Yif1a: (TS28, RT-PCR) PMID:25208654
- Yif1b: (TS28, RT-PCR) PMID:25208654
- Yipf5: (TS28, RT-PCR) PMID:25208654
- Yipf7: (TS28, RT-PCR) PMID:25208654; (TS28, western) PMID:25208654; 1 more
- Zfp106: (TS28, RT-PCR) PMID:26604141
- Zfp219 (zinc finger protein 219): (TS28, RT-PCR) PMID:36076959; (TS28, western) PMID:36076959

Structure: tibialis anterior
Identifier: EMAPA:35866
Parent terms: is a tibialis muscle
